Organism: Homo sapiens
Source: Harmonizome dataset DisGeNET Gene-Disease Associations
Set type: disease
Association: gene-disease associations curated from genetic association studies
Measurement: genetic association by data aggregation from genome-wide association and other genetic association studies

Genes (10):
- GRAP2 (GRB2 related adaptor protein 2)
- MAPK14 (mitogen-activated protein kinase 14)
- MAPK1 (mitogen-activated protein kinase 1)
- PTPN11 (protein tyrosine phosphatase non-receptor type 11)
- CRK (CRK proto-oncogene, adaptor protein)
- AHSA1 (activator of HSP90 ATPase activity 1)
- POLDIP2 (DNA polymerase delta interacting protein 2)
- RNF19A (ring finger protein 19A, RBR E3 ubiquitin protein ligase)
- AIMP2 (aminoacyl tRNA synthetase complex interacting multifunctional protein 2)
- IVNS1ABP (influenza virus NS1A binding protein)

Gene set: Mink Parvovirus Infection
Link: https://www.disgenet.org/browser/0/1/0/C0276279
